# Rheumatoid arthritis

Organism: Homo sapiens
Source: Human Phenotype Ontology gene annotations

Inflammatory changes in the synovial membranes and articular structures with widespread fibrinoid degeneration of the collagen fibers in mesenchymal tissues, as well as atrophy and rarefaction of bony structures.

Genes with this phenotype in their diseases (18):
- PTPN2 (protein tyrosine phosphatase non-receptor type 2): Oligoarticular juvenile idiopathic arthritis (ORPHA:85410, occasional)
- IL10 (interleukin 10): rheumatoid arthritis (OMIM:180300)
- CIITA (class II major histocompatibility complex transactivator): rheumatoid arthritis (OMIM:180300)
- SLC22A4 (solute carrier family 22 member 4): rheumatoid arthritis (OMIM:180300)
- ACP5 (acid phosphatase 5, tartrate resistant): Spondyloenchondrodysplasia with immune dysregulation (OMIM:607944)
- IMPDH2 (inosine monophosphate dehydrogenase 2): Autosomal dominant dopa-responsive dystonia (ORPHA:98808, occasional)
- IGHG2 (immunoglobulin heavy constant gamma 2 (G2m marker)): Recurrent infections associated with rare immunoglobulin isotypes deficiency (ORPHA:183675, very rare)
- GCH1 (GTP cyclohydrolase 1): Autosomal dominant dopa-responsive dystonia (ORPHA:98808, occasional)
- STAT4 (signal transducer and activator of transcription 4): Oligoarticular juvenile idiopathic arthritis (ORPHA:85410, occasional)
- NFKBIL1 (NFKB inhibitor like 1): rheumatoid arthritis (OMIM:180300)
- IGKC (immunoglobulin kappa constant): Recurrent infections associated with rare immunoglobulin isotypes deficiency (ORPHA:183675, very rare)
- NR4A2 (nuclear receptor subfamily 4 group A member 2): Autosomal dominant dopa-responsive dystonia (ORPHA:98808, occasional)
- ANKRD55 (ankyrin repeat domain 55): Oligoarticular juvenile idiopathic arthritis (ORPHA:85410, occasional)
- CD244 (CD244 molecule): rheumatoid arthritis (OMIM:180300)
- IL2RB (interleukin 2 receptor subunit beta): Oligoarticular juvenile idiopathic arthritis (ORPHA:85410, occasional)
- IL2RA (interleukin 2 receptor subunit alpha): Oligoarticular juvenile idiopathic arthritis (ORPHA:85410, occasional)
- PTPN22 (protein tyrosine phosphatase non-receptor type 22): Oligoarticular juvenile idiopathic arthritis (ORPHA:85410, occasional)
- CD247 (CD247 molecule): Oligoarticular juvenile idiopathic arthritis (ORPHA:85410, occasional)

Genes in whose patients this phenotype was looked for and not seen (1):
- TBXAS1 (thromboxane A synthase 1): ghosal hematodiaphyseal dysplasia (OMIM:231095, 0/1)

Further genes annotated to more specific terms (7):
DCLRE1C HLA-DRB1 IL6 LACC1 MIF SOX17 STAT5B

Identifier: HP:0001370
Synonyms: RA
Parent terms: is a Arthritis
Child terms with annotated genes: Juvenile idiopathic arthritis (8)
